ZNF410 (Homo sapiens): relations recorded in MSigDB transcription factor motif sets

ZNF410 has its expression controlled by ELK1; ETS2; HSF1; NKX2-1; OR5I1; SMAD4; TEF; ZBTB14.